# Signaling by Aurora kinases

Organism: Mus musculus
Source: NCI-Nature Pathway Interaction Database, Enrichment Map gene sets
Note: members projected from human orthologs

Genes (2):
Aurkb Aurka
